GO term: protein repair
Species: Gallus gallus
Database: Gene Ontology annotations
Description: The process of restoring a protein to its original state after damage by such things as oxidation or spontaneous decomposition of residues.
Identifier: GO:0030091
Parent terms: is a protein metabolic process
Child terms with annotated genes: protein deglycation (1)
Aspect: biological process
Evidence codes: IBA biological aspect of ancestor; IEA electronic annotation

Genes annotated directly (3):
- MSRB1 (methionine sulfoxide reductase B1): involved in, IBA
- MSRB3 (methionine sulfoxide reductase B3): involved in, IEA
- PARK7 (Parkinsonism associated deglycase): involved in, IEA

Further genes annotated to more specific terms (1):
- FN3KRP (fructosamine 3 kinase related protein)
